Peptidase C1A
Homo sapiens, Harmonizome dataset InterPro Predicted Protein Domain Annotations

Link: https://www.ebi.ac.uk/interpro/entry/IPR013128
Set type: protein domain
Association: protein-protein domain associations by sequence similarity to domain signatures
Measurement: association by computational motif search

Genes (13):
- CTSS (cathepsin S)
- CTSZ (cathepsin Z)
- CTSO (cathepsin O)
- TINAGL1 (tubulointerstitial nephritis antigen like 1)
- CTSF (cathepsin F)
- CTSW (cathepsin W)
- TINAG (tubulointerstitial nephritis antigen)
- CTSH (cathepsin H)
- CTSK (cathepsin K)
- CTSV (cathepsin V)
- CTSC (cathepsin C)
- CTSL (cathepsin L)
- CTSB (cathepsin B)
